clathrin-coated vesicle
Homo sapiens, Enrichr library Jensen COMPARTMENTS

Set type: proteins located in a subcellular compartment
Resource: http://compartments.jensenlab.org/

Genes (142):
- AP2B1 (adaptor related protein complex 2 subunit beta 1)
- GGA2 (golgi associated, gamma adaptin ear containing, ARF binding protein 2)
- VAMP2 (vesicle associated membrane protein 2)
- FZD4 (frizzled class receptor 4)
- SLC17A7 (solute carrier family 17 member 7)
- AP1G1 (adaptor related protein complex 1 subunit gamma 1)
- MALL (mal, T cell differentiation protein like)
- LMBRD1 (LMBR1 domain containing 1)
- RASSF9 (Ras association domain family member 9)
- FCGR1A (Fc gamma receptor Ia)
- SCYL2 (SCY1 like pseudokinase 2)
- AP1S1 (adaptor related protein complex 1 subunit sigma 1)
- HLA-DRA (major histocompatibility complex, class II, DR alpha)
- ECE1 (endothelin converting enzyme 1)
- SYNRG (synergin gamma)
- GAD1 (glutamate decarboxylase 1)
- DVL1 (dishevelled segment polarity protein 1)
- SNX9 (sorting nexin 9)
- SFTPA2 (surfactant protein A2)
- NECAP2 (NECAP endocytosis associated 2)
- AP2S1 (adaptor related protein complex 2 subunit sigma 1)
- FURIN (furin, paired basic amino acid cleaving enzyme)
- RAB35 (RAB35, member RAS oncogene family)
- AP2M1 (adaptor related protein complex 2 subunit mu 1)
- DAB2 (DAB adaptor protein 2)
- DNM2 (dynamin 2)
- HLA-DQA2 (major histocompatibility complex, class II, DQ alpha 2)
- DBNL (drebrin like)
- VPS41 (VPS41 subunit of HOPS complex)
- SLC18A1 (solute carrier family 18 member A1)
- HLA-DPB1 (major histocompatibility complex, class II, DP beta 1)
- VAMP3 (vesicle associated membrane protein 3)
- CD9 (CD9 molecule)
- HIP1R (huntingtin interacting protein 1 related)
- SFTPB (surfactant protein B)
- ASTN1 (astrotactin 1)
- SFTPD (surfactant protein D)
- CLINT1 (clathrin interactor 1)
- SFTPC (surfactant protein C)
- MYO6 (myosin VI)
- RAB27B (RAB27B, member RAS oncogene family)
- RAB14 (RAB14, member RAS oncogene family)
- RAB8A (RAB8A, member RAS oncogene family)
- HLA-DRB1 (major histocompatibility complex, class II, DR beta 1)
- AP3B1 (adaptor related protein complex 3 subunit beta 1)
- FZD2 (frizzled class receptor 2)
- CLVS2 (clavesin 2)
- ROR2 (ROR family WNT receptor 2)
- CD207 (CD207 molecule)
- VTI1A (vesicle transport through interaction with t-SNAREs 1A)
- VPS18 (VPS18 core subunit of CORVET and HOPS complexes)
- AP1G2 (adaptor related protein complex 1 subunit gamma 2)
- GAD2 (glutamate decarboxylase 2)
- CD74 (CD74 molecule)
- UNC13D (unc-13 homolog D)
- FOLR1 (folate receptor alpha)
- RAB3A (RAB3A, member RAS oncogene family)
- AP3B2 (adaptor related protein complex 3 subunit beta 2)
- VPS16 (VPS16 core subunit of CORVET and HOPS complexes)
- CLTC (clathrin heavy chain)
- AP1S3 (adaptor related protein complex 1 subunit sigma 3)
- CLTB (clathrin light chain B)
- CLTCL1 (clathrin heavy chain like 1)
- APOB (apolipoprotein B)
- STEAP2 (STEAP2 metalloreductase)
- SYT1 (synaptotagmin 1)
- FZD5 (frizzled class receptor 5)
- NECAP1 (NECAP endocytosis associated 1)
- HIP1 (huntingtin interacting protein 1)
- SH3GL2 (SH3 domain containing GRB2 like 2, endophilin A1)
- PICALM (phosphatidylinositol binding clathrin assembly protein)
- IGF2R (insulin like growth factor 2 receptor)
- SH3BP4 (SH3 domain binding protein 4)
- INPP5F (inositol polyphosphate-5-phosphatase F)
- DENND1B (DENN domain containing 1B)
- DVL2 (dishevelled segment polarity protein 2)
- SLC18A3 (solute carrier family 18 member A3)
- PHETA2 (PH domain containing endocytic trafficking adaptor 2)
- HBEGF (heparin binding EGF like growth factor)
- SNX3 (sorting nexin 3)
- DENND1A (DENN domain containing 1A)
- TNK2 (tyrosine kinase non receptor 2)
- RGS19 (regulator of G protein signaling 19)
- TYRP1 (tyrosinase related protein 1)
- NRGN (neurogranin)
- FCHO2 (FCH and mu domain containing endocytic adaptor 2)
- SORT1 (sortilin 1)
- WNT5A (Wnt family member 5A)
- EPN3 (epsin 3)
- GOPC (golgi associated PDZ and coiled-coil motif containing)
- STON2 (stonin 2)
- LDLR (low density lipoprotein receptor)
- TMED10 (transmembrane p24 trafficking protein 10)
- SLC2A4 (solute carrier family 2 member 4)
- CTLA4 (cytotoxic T-lymphocyte associated protein 4)
- HLA-DPA1 (major histocompatibility complex, class II, DP alpha 1)
- BCAP31 (B cell receptor associated protein 31)
- CLTA (clathrin light chain A)
- STX6 (syntaxin 6)
- FCGR1BP (Fc gamma receptor Ib, pseudogene)
- SFTPA1 (surfactant protein A1)
- DENND1C (DENN domain containing 1C)
- NCALD (neurocalcin delta)
- SPG21 (SPG21 abhydrolase domain containing, maspardin)
- AP1B1 (adaptor related protein complex 1 subunit beta 1)
- AP2A1 (adaptor related protein complex 2 subunit alpha 1)
- AAK1 (AP2 associated kinase 1)
- SGIP1 (SH3GL interacting endocytic adaptor 1)
- AFTPH (aftiphilin)
- CEMIP (cell migration inducing hyaluronidase 1)
- ASTN2 (astrotactin 2)
- AP1M1 (adaptor related protein complex 1 subunit mu 1)
- PHETA1 (PH domain containing endocytic trafficking adaptor 1)
- SLC18A2 (solute carrier family 18 member A2)
- AP2A2 (adaptor related protein complex 2 subunit alpha 2)
- ATP7A (ATPase copper transporting alpha)
- TGOLN2 (trans-golgi network protein 2)
- OCRL (OCRL inositol polyphosphate-5-phosphatase)
- VPS33B (VPS33B late endosome and lysosome associated)
- HSPA8 (heat shock protein family A (Hsp70) member 8)
- SLC32A1 (solute carrier family 32 member 1)
- EPS15 (epidermal growth factor receptor pathway substrate 15)
- DNAJC5 (DnaJ heat shock protein family (Hsp40) member C5)
- TMED9 (transmembrane p24 trafficking protein 9)
- SNAP91 (synaptosome associated protein 91)
- GPR107 (G protein-coupled receptor 107)
- MYO1E (myosin IE)
- CLVS1 (clavesin 1)
- AP1S2 (adaptor related protein complex 1 subunit sigma 2)
- PIK3C2A (phosphatidylinositol-4-phosphate 3-kinase catalytic subunit type 2 alpha)
- EPN2 (epsin 2)
- CPNE6 (copine 6)
- SFTA3 (surfactant associated 3)
- HLA-DRB5 (major histocompatibility complex, class II, DR beta 5)
- ABCB4 (ATP binding cassette subfamily B member 4)
- LRP1 (LDL receptor related protein 1)
- NUMB (NUMB endocytic adaptor protein)
- EDN1 (endothelin 1)
- RAB27A (RAB27A, member RAS oncogene family)
- WIPI1 (WD repeat domain, phosphoinositide interacting 1)
- AP1M2 (adaptor related protein complex 1 subunit mu 2)
- VWF (von Willebrand factor)
